# Meier-Gorlin syndrome 4

Organism: Caenorhabditis elegans
Source: Alliance of Genome Resources disease annotations
Evidence codes: IEA electronic annotation

A Meier-Gorlin syndrome that has material basis in homozygous or compound heterozygous mutation in the CDT1 gene on chromosome 16q24.

Associated genes (1):
- cdt-1 (CDT1 Geminin-binding domain-containing protein): implicated via orthology, IEA based on CDT1 (Hsa)

Identifier: DOID:0080515
Synonyms: CDT1-RELATED CONDITION; MGORS4
Parent terms: is a autosomal recessive disease; is a Meier-Gorlin syndrome
